Organism: Homo sapiens
Source: Enrichr library PFOCR Pathways 2023
Set type: genes read from a pathway figure of a published paper
Resource: https://pfocr.wikipathways.org/

Genes (9):
- ATM (ATM serine/threonine kinase)
- ATR (ATR checkpoint kinase)
- CDK2 (cyclin dependent kinase 2)
- CDK4 (cyclin dependent kinase 4)
- CHEK2 (checkpoint kinase 2)
- E2F1 (E2F transcription factor 1)
- EP300 (EP300 lysine acetyltransferase)
- HIPK2 (homeodomain interacting protein kinase 2)
- TOPBP1 (DNA topoisomerase II binding protein 1)

Set: PMC5904768 F5
Study: PMC5904768
